Structure: ulna
Species: Mus musculus
Database: Alliance of Genome Resources curated wild-type expression
Identifier: EMAPA:19104
Parent terms: is a forearm bone; is a forelimb long bone; part of forearm
Aspect: anatomical structure

Genes expressed here (128):
- Fancc (Fanconi anemia, complementation group C): (TS27, RNA in situ) PMID:8789444
- Adam12 (ADAM metallopeptidase domain 12): (TS23, RNA in situ) PMID:21267068
- Hoxa11 (homeobox A11): (TS26, knock-in reporter) PMID:31320650; (TS28, knock-in reporter) PMID:31320650
- Col10a1 (collagen, type X, alpha 1): (TS23, RT-PCR) PMID:29174564; (TS23, immunohistochemistry) PMID:10810309; 7 more
- Ptch1 (patched 1): (TS24, RNA in situ) PMID:20920500; (TS23, RNA in situ) PMID:21267068
- P3h1 (prolyl 3-hydroxylase 1): (TS23, RNA in situ) PMID:21267068
- Axin2 (axin 2): (TS25, RNA in situ) PMID:19932774
- Deaf1 (DEAF1, transcription factor): (TS23, RNA in situ) PMID:21267068
- Gucy1a1 (guanylate cyclase 1, soluble, alpha 1): (TS23, RNA in situ) PMID:21267068
- Kdelr2 (KDEL (Lys-Asp-Glu-Leu) endoplasmic reticulum protein retention receptor 2): (TS23, RNA in situ) PMID:21267068
- Ramp1 (receptor (calcitonin) activity modifying protein 1): (TS23, RNA in situ) PMID:21267068
- Tcof1 (treacle ribosome biogenesis factor 1): (TS23, RNA in situ) PMID:21267068
- Esr1 (estrogen receptor 1 (alpha)): (TS23, immunohistochemistry) PMID:18513276; (TS25, immunohistochemistry) PMID:18513276; 1 more
- Pcna (proliferating cell nuclear antigen): (TS27, immunohistochemistry) PMID:33080014
- Zfp932 (zinc finger protein 932): (TS23, RNA in situ) PMID:21267068
- Scube2 (signal peptide, CUB domain, EGF-like 2): (TS23, RNA in situ) PMID:21822616
- Alox5ap (arachidonate 5-lipoxygenase activating protein): (TS23, RT-PCR) PMID:29174564
- Sulf1 (sulfatase 1): (TS24, RNA in situ) PMID:20503373
- Pkdcc (protein kinase domain containing, cytoplasmic): (TS24, RNA in situ) PMID:23792766
- Rap1gap (Rap1 GTPase-activating protein): (TS23, RNA in situ) PMID:21267068
- Col11a1 (collagen, type XI, alpha 1): (TS23, RNA in situ) PMID:21267068; (TS23, RNA in situ) PMID:9560475
- Tmc5 (transmembrane channel-like gene family 5): (TS23, RNA in situ) PMID:21267068
- Col1a1 (collagen, type I, alpha 1): (TS24, immunohistochemistry) PMID:34893625; (TS27, RNA in situ) PMID:7754814; 1 more
- Ptprv (protein tyrosine phosphatase receptor type V): (TS24, knock-in reporter) PMID:15042706
- Ssr1 (signal sequence receptor, alpha): (TS23, RNA in situ) PMID:21267068
- Gprin1 (G protein-regulated inducer of neurite outgrowth 1): (TS23, RNA in situ) PMID:21267068
- Tmsb15l (thymosin beta 15b like): (TS23, RNA in situ) PMID:21267068
- Stard3nl (STARD3 N-terminal like): (TS23, RNA in situ) PMID:21267068
- Gns (glucosamine (N-acetyl)-6-sulfatase): (TS24, RNA in situ) PMID:20503373
- H4c3 (H4 clustered histone 3): (TS25, RNA in situ) PMID:19932774
- Bglap (bone gamma carboxyglutamate protein): (TS24, RNA in situ) PMID:11934855; (TS23, RT-PCR) PMID:29174564
- Thbs2 (thrombospondin 2): (TS26, immunohistochemistry) PMID:9705966
- Cebpz (CCAAT/enhancer binding protein zeta): (TS23, RNA in situ) PMID:21267068
- Runx2 (runt related transcription factor 2): (TS25, RNA in situ) PMID:19932774
- Col27a1 (collagen, type XXVII, alpha 1): (TS25, immunohistochemistry) PMID:19414009; (TS25, RNA in situ) PMID:19414009
- Retnlg (resistin like gamma): (TS23, RT-PCR) PMID:29174564
- Twsg1 (twisted gastrulation BMP signaling modulator 1): (TS25, RNA in situ) PMID:16905550
- Creld2 (cysteine-rich with EGF-like domains 2): (TS23, RNA in situ) PMID:21267068
- Kazald1 (Kazal-type serine peptidase inhibitor domain 1): (TS23, RNA in situ) PMID:15261838
- Epha2 (Eph receptor A2): (TS23, immunohistochemistry) PMID:8183555
- Cd36 (CD36 molecule): (TS23, RNA in situ) PMID:21267068
- Cadps2 (Ca2+-dependent activator protein for secretion 2): (TS23, RNA in situ) PMID:21267068
- Sost (sclerostin): (TS23, RT-PCR) PMID:29174564
- Alpl (alkaline phosphatase, liver/bone/kidney): (TS23, RT-PCR) PMID:29174564
- Pthlh (parathyroid hormone-like peptide): (TS24, RNA in situ) PMID:20920500
- Ank (progressive ankylosis): (TS23, RT-PCR) PMID:29174564
- Esrra (estrogen related receptor, alpha): (TS25, RNA in situ) PMID:9178750
- Wif1 (Wnt inhibitory factor 1): (TS23, RNA in situ) PMID:19185060
- Cthrc1 (collagen triple helix repeat containing 1): (TS23, RNA in situ) PMID:21267068
- E130006D01Rik (RIKEN cDNA E130006D01 gene): (TS23, RNA in situ) PMID:21267068
- Matn1 (matrilin 1, cartilage matrix protein): (TS24, immunohistochemistry) PMID:11102754; (TS23, RNA in situ) PMID:21267068; 1 more
- Tmem97 (transmembrane protein 97): (TS23, RNA in situ) PMID:21267068
- Ibsp (integrin binding sialoprotein): (TS23, RT-PCR) PMID:29174564
- Lepr (leptin receptor): (TS24, RNA in situ) PMID:10711499
- Fam167a (family with sequence similarity 167, member A): (TS23, RNA in situ) PMID:21267068
- Fgfr1 (fibroblast growth factor receptor 1): (TS24, RNA in situ) PMID:20920500
- Plcg2 (phospholipase C, gamma 2): (TS23, RNA in situ) PMID:21267068
- Notch1 (notch 1): (TS24, immunohistochemistry) PMID:14586790
- Gxylt2 (glucoside xylosyltransferase 2): (TS23, RNA in situ) PMID:21267068
- Nr4a3 (nuclear receptor subfamily 4, group A, member 3): (TS23, RT-PCR) PMID:29174564
- Arsb (arylsulfatase B): (TS24, RNA in situ) PMID:20503373
- Pth1r (parathyroid hormone 1 receptor): (TS24, RNA in situ) PMID:20920500
- Zfp469 (zinc finger protein 469): (TS23, RNA in situ) PMID:21267068
- Clca3a1 (chloride channel accessory 3A1): (TS23, RNA in situ) PMID:21267068
- Tmem50b (transmembrane protein 50B): (TS23, RNA in situ) PMID:21267068
- Mettl22 (methyltransferase 22, Kin17 lysine): (TS23, RNA in situ) PMID:21267068
- Fkbp9 (FK506 binding protein 9): (TS23, RNA in situ) PMID:21267068
- Trps1 (transcriptional repressor GATA binding 1): (TS24, RNA in situ) PMID:14516672
- Sp7 (Sp7 transcription factor 7): (TS23, RT-PCR) PMID:29174564
- Col9a1 (collagen, type IX, alpha 1): (TS23, RNA in situ) PMID:21267068
- U2af1 (U2 small nuclear ribonucleoprotein auxiliary factor (U2AF) 1): (TS23, RNA in situ) PMID:21267068
- Col2a1 (collagen, type II, alpha 1): (TS23, RT-PCR) PMID:29174564; (TS27, RNA in situ) PMID:7754814; 6 more
- Col11a2 (collagen, type XI, alpha 2): (TS23, RNA in situ) PMID:9560475
- Ifitm5 (interferon induced transmembrane protein 5): (TS23, RT-PCR) PMID:29174564
- Phospho1 (phosphatase, orphan 1): (TS23, RNA in situ) PMID:21267068
- Gpc1 (glypican 1): (TS23, RNA in situ) PMID:21267068
- Riox1 (ribosomal oxygenase 1): (TS23, immunohistochemistry) PMID:19927124
- Maf (MAF bZIP transcription factor): (TS25, RNA in situ) PMID:19414009
- Hoxd11 (homeobox D11): (TS23, RNA in situ) PMID:34010606
- Fmod (fibromodulin): (TS23, RNA in situ) PMID:21267068
- Vill (villin-like): (TS23, RNA in situ) PMID:21267068
- Mmp13 (matrix metallopeptidase 13): (TS24, RNA in situ) PMID:7669731; (TS25, RNA in situ) PMID:19932774
- Gli1 (GLI-Kruppel family member GLI1): (TS23, RNA in situ) PMID:21267068
- Il17b (interleukin 17B): (TS23, immunohistochemistry) PMID:15596145
- Fgfr3 (fibroblast growth factor receptor 3): (TS24, RNA in situ) PMID:20920500
- Ctnnb1 (catenin beta 1): (TS26, western) PMID:27012200
- Emp3 (epithelial membrane protein 3): (TS23, RNA in situ) PMID:21267068
- Rspry1 (ring finger and SPRY domain containing 1): (TS26, immunohistochemistry) PMID:26365341
- Bglap2 (bone gamma-carboxyglutamate protein 2): (TS23, RT-PCR) PMID:29174564; (TS24, RNA in situ) PMID:11934855
- Prg4 (proteoglycan 4 (megakaryocyte stimulating factor, articular superficial zone protein)): (TS26, RNA in situ) PMID:20978074
- Alox5 (arachidonate 5-lipoxygenase): (TS23, RT-PCR) PMID:29174564
- Caly (calcyon neuron-specific vesicular protein): (TS23, RNA in situ) PMID:21267068
- Sult1c2 (sulfotransferase family, cytosolic, 1C, member 2): (TS23, RNA in situ) PMID:21267068
- Stc1 (stanniocalcin 1): (TS23, immunohistochemistry) PMID:10810309
- Mapk8ip2 (mitogen-activated protein kinase 8 interacting protein 2): (TS23, RNA in situ) PMID:21267068
- Sox9 (SRY (sex determining region Y)-box 9): (TS23, RNA in situ) PMID:9755172; (TS23, RT-PCR) PMID:29174564; 2 more
- Mmp8 (matrix metallopeptidase 8): (TS23, RT-PCR) PMID:29174564
- Col1a2 (collagen, type I, alpha 2): (TS24, immunohistochemistry) PMID:34893625
- Cd200 (CD200 molecule): (TS23, RNA in situ) PMID:21267068
- Acp5 (acid phosphatase 5, tartrate resistant): (TS23, RT-PCR) PMID:29174564
- Sulf2 (sulfatase 2): (TS24, RNA in situ) PMID:20503373
- Matn2 (matrilin 2): (TS23, immunohistochemistry) PMID:11102754; (TS24, immunohistochemistry) PMID:11102754
- Nedd4 (neural precursor cell expressed, developmentally down-regulated 4): (TS23, RNA in situ) PMID:10842081
- Capn6 (calpain 6): (TS24, knock-in reporter) PMID:23935533
- Twist1 (twist basic helix-loop-helix transcription factor 1): (TS25, RNA in situ) PMID:19932774
- Sox5 (SRY (sex determining region Y)-box 5): (TS23, RNA in situ) PMID:9755172
- Mmp9 (matrix metallopeptidase 9): (TS23, RNA in situ) PMID:11934855
- Msmp (microseminoprotein, prostate associated): (TS23, RT-PCR) PMID:29174564
- Spp1 (secreted phosphoprotein 1): (TS25, RNA in situ) PMID:10072783
- Sox6 (SRY (sex determining region Y)-box 6): (TS23, RNA in situ) PMID:9755172
- Ifi205 (interferon activated gene 205): (TS23, RNA in situ) PMID:21267068
- Ptgs2 (prostaglandin-endoperoxide synthase 2): (TS23, western) PMID:29174564; (TS23, RT-PCR) PMID:29174564
- Ihh (Indian hedgehog): (TS23, RNA in situ) PMID:23913870; (TS23, RNA in situ) PMID:14745966; 2 more
- Rflna (refilin A): (TS23, RNA in situ) PMID:21267068
- Plekhb1 (pleckstrin homology domain containing B1): (TS23, RNA in situ) PMID:21267068
- Metrnl (meteorin, glial cell differentiation regulator-like): (TS23, RNA in situ) PMID:21267068
- Slc39a14 (solute carrier family 39 (zinc transporter), member 14): (TS23, RNA in situ) PMID:21267068
- Fzr1 (fizzy and cell division cycle 20 related 1): (TS23, RNA in situ) PMID:21267068
- Mgp (matrix Gla protein): (TS27, RNA in situ) PMID:7754814
- Inhba (inhibin beta-A): (TS23, RT-PCR) PMID:29174564
- Arsi (arylsulfatase i): (TS24, RNA in situ) PMID:20503373
- C1qtnf7 (C1q and tumor necrosis factor related protein 7): (TS23, RNA in situ) PMID:21267068
- Prickle1 (prickle planar cell polarity protein 1): (TS23, RNA in situ) PMID:23913870
- Stfa3 (stefin A3): (TS23, RT-PCR) PMID:29174564
- Ing4 (inhibitor of growth family, member 4): (TS23, RNA in situ) PMID:21267068
- Ucma (upper zone of growth plate and cartilage matrix associated): (TS24, RNA in situ) PMID:17707622; (TS23, RNA in situ) PMID:17707622; 1 more
- Tnc (tenascin C): (TS24, RNA in situ) PMID:23458899
- Matn3 (matrilin 3): (TS23, immunohistochemistry) PMID:11102754; (TS24, immunohistochemistry) PMID:11102754
